TG(18:1(9Z)/18:1(9Z)/20:5(5Z,8Z,11Z,14Z,17Z))[iso3]
Homo sapiens, Harmonizome dataset HMDB Metabolites of Enzymes

Link: http://www.hmdb.ca/metabolites/HMDB10464
Set type: metabolite
Association: protein-metabolite associations by manual literature curation
Measurement: association by literature curation

Genes (26):
APOC2 CEL CES1 DGAT1 DGAT2 GPAT3 LIPC LIPE LIPF LIPG LPL MGLL MOGAT1 MOGAT2 MOGAT3 MTTP P4HB PLB1 PLIN4 PNLIP PNLIPRP1 PNLIPRP2 PNLIPRP3 PNPLA2 PNPLA3
PNPLA4
